negative regulation of intrinsic apoptotic signaling pathway by p53 class mediator
Canis lupus familiaris, Gene Ontology annotations

Any process that stops, prevents or reduces the frequency, rate or extent of intrinsic apoptotic signaling pathway by p53 class mediator.

Identifier: GO:1902254
Synonyms: down regulation of intrinsic apoptotic signaling pathway by p53 class mediator; down regulation of intrinsic apoptotic signaling pathway by signal transduction by p53 class mediator; down-regulation of intrinsic apoptotic signaling pathway by p53 class mediator; down-regulation of intrinsic apoptotic signaling pathway by signal transduction by p53 class mediator; downregulation of intrinsic apoptotic signaling pathway by p53 class mediator; downregulation of intrinsic apoptotic signaling pathway by signal transduction by p53 class mediator
Parent terms: is a negative regulation of signal transduction by p53 class mediator; is a regulation of intrinsic apoptotic signaling pathway by p53 class mediator; is a negative regulation of intrinsic apoptotic signaling pathway
Regulates: negatively regulates intrinsic apoptotic signaling pathway by p53 class mediator
Child terms with annotated genes: negative regulation of intrinsic apoptotic signaling pathway in response to DNA damage by p53 class mediator (5)
Aspect: biological process
Evidence codes: IBA biological aspect of ancestor; IEA electronic annotation

Genes annotated directly (1):
- MDM2 (MDM2 proto-oncogene): involved in, IBA

Genes annotated directly: involved in, IEA (5):
- ARMC10 (armadillo repeat containing 10)
- KDM1A (lysine demethylase 1A)
- MDM4 (MDM4 regulator of p53)
- PPEF1 (protein phosphatase with EF-hand domain 1)
- PRKN (parkin RBR E3 ubiquitin protein ligase)

Further genes annotated to more specific terms (4):
MARCHF7, ATAD5, MIF, CD74
